GO term: tripeptide transmembrane transport
Species: Escherichia coli K-12
Database: Gene Ontology annotations
Description: The directed movement of a tripeptide across a membrane by means of some agent such as a transporter or pore. A tripeptide is a compound containing three amino acids linked together by peptide bonds.
Identifier: GO:0035443
Synonyms: tripeptide membrane transport
Parent terms: is a oligopeptide transmembrane transport; is a tripeptide transport
Child terms with annotated genes: glutathione transmembrane transport (5); tripeptide import across plasma membrane (5)
Aspect: biological process
Evidence codes: IEA electronic annotation; IMP mutant phenotype

Genes annotated directly (3):
- dtpB (dipeptide/tripeptide:H(+) symporter DtpB): acts upstream of or within, IMP PMID:18485005 | involved in, IEA
- dtpC (dipeptide/tripeptide:H(+) symporter DtpC): acts upstream of or within, IMP PMID:24440353
- dtpA (dipeptide/tripeptide:H(+) symporter DtpA): involved in, IMP PMID:17158458; IEA

Further genes annotated to more specific terms (10):
- gsiC (glutathione ABC transporter membrane subunit GsiC)
- oppC (murein tripeptide ABC transporter/oligopeptide ABC transporter inner membrane subunit OppC)
- gsiD (glutathione ABC transporter membrane subunit GsiD)
- cydD (heme ABC transporter subunit CydD)
- mppA (murein tripeptide ABC transporter periplasmic binding protein)
- gsiA (glutathione ABC transporter ATP binding subunit GsiA)
- cydC (heme ABC transporter subunit CydC)
- oppB (murein tripeptide ABC transporter/oligopeptide ABC transporter inner membrane subunit OppB)
- oppD (murein tripeptide ABC transporter/oligopeptide ABC transporter ATP binding subunit OppD)
- oppF (murein tripeptide ABC transporter/oligopeptide ABC transporter ATP binding subunit OppF)
